GO term: UDP-glucose 4,6-dehydratase activity
Species: Schizosaccharomyces pombe
Database: Gene Ontology annotations
Description: Catalysis of the reaction: UDP-D-glucose = H2O + UDP-4-dehydro-6-deoxy-D-glucose.
Identifier: GO:0050377
Parent terms: is a hydro-lyase activity
Aspect: molecular function
Evidence codes: IEA electronic annotation

Genes annotated directly (1):
- tgd1 (nucleotide-sugar 4,6-dehydratase): enables, IEA
